Organism: Rattus norvegicus
Source: miEAA, GO Annotations indirect mature

microRNAs (7):
- rno-miR-181a-5p
- rno-miR-206-3p
- rno-miR-30a-5p
- rno-miR-30b-5p
- rno-miR-30c-5p
- rno-miR-34a-5p
- rno-miR-433-3p

microRNA set: regulation of thymocyte apoptotic process (GO:0070243)
